Gene set: PARP1
Species: Homo sapiens
Database: Enrichr library BioPlex 2017
Set type: proteins that physically interact with the named protein or belong to its complex
Resource: http://bioplex.hms.harvard.edu/

Genes (15):
- XPC (XPC complex subunit, DNA damage recognition and repair factor)
- XRCC6 (X-ray repair cross complementing 6)
- H2BC1 (H2B clustered histone 1)
- RPA4 (replication protein A4)
- APLF (aprataxin and PNKP like factor)
- RNF166 (ring finger protein 166)
- POLB (DNA polymerase beta)
- RPA2 (replication protein A2)
- CHD1L (chromodomain helicase DNA binding protein 1 like)
- RNF146 (ring finger protein 146)
- WDR76 (WD repeat domain 76)
- SSRP1 (structure specific recognition protein 1)
- MACROD1 (mono-ADP ribosylhydrolase 1)
- H2AX (H2A.X variant histone)
- SNRNP27 (small nuclear ribonucleoprotein U4/U6.U5 subunit 27)
